Organism: Homo sapiens
Source: Harmonizome dataset DGIdb Drug Targets 2026
Set type: drug
Association: protein-drug associations by data aggregation and curation
Measurement: association by data aggregation

Genes (9):
- LST1 (leukocyte specific transcript 1)
- LTA (lymphotoxin alpha)
- COX8A (cytochrome c oxidase subunit 8A)
- PTGS1 (prostaglandin-endoperoxide synthase 1)
- PTGS2 (prostaglandin-endoperoxide synthase 2)
- TNF (tumor necrosis factor)
- HTT (huntingtin)
- CYP2D6 (cytochrome P450 family 2 subfamily D member 6 (gene/pseudogene))
- CYP2C9 (cytochrome P450 family 2 subfamily C member 9)

Gene list: KETOROLAC TROMETHAMINE
Link: https://dgidb.org/results?searchType=drug&searchTerms=KETOROLAC TROMETHAMINE
